Organism: Xenopus laevis
Source: Gene Ontology annotations
Aspect: molecular function
Evidence codes: IEA electronic annotation

Genes annotated directly: enables, IEA (11):
slc12a1.L, slc12a2.L, slc12a2.S, slc12a3l.S, slc12a4.L, slc12a4.S, slc12a5.L, slc12a5.S, slc12a6.S, slc12a8.L, slc12a9.L

Further genes annotated to more specific terms (7):
slc6a1.S, slc6a2.S, slc6a4.S, slc6a1l.S, slc6a3.S, slc6a12.L, slc6a4.L

GO term: chloride:monoatomic cation symporter activity
Enables the transfer of a solute or solutes from one side of a membrane to the other according to the reaction: cation(out) + Cl-(out) = cation(in) + Cl-(in).
Identifier: GO:0015377
Parent terms: is a chloride transmembrane transporter activity; is a monoatomic anion:monoatomic cation symporter activity
Child terms with annotated genes: sodium:chloride symporter activity (7); potassium:chloride symporter activity (5)
